# positive regulation of autophagic cell death (GO:1904094)

Organism: Rattus norvegicus
Source: miEAA, GO Annotations indirect mature

microRNAs (3):
- rno-miR-1-3p
- rno-let-7a-5p
- rno-miR-181d-3p
